Pathway: Dopamine receptors
Species: Rattus norvegicus
Database: Reactome, Enrichment Map gene sets
Identifier: R-RNO-390651.1
Note: members projected from human orthologs

Genes (4):
- Drd5 (dopamine receptor D5)
- Drd4 (dopamine receptor D4)
- Drd2 (dopamine receptor D2)
- Drd3 (dopamine receptor D3)
